KRTAP10-7 (Homo sapiens): relations recorded in curated interaction databases

KRTAP10-7 interacts with A2M (IntAct) [PMID 32814053]; AEN (IntAct/BioGRID) [PMID 25416956]; ALDH3B1 (IntAct/BioGRID) [PMID 25416956]; ANKRD36BP1 (IntAct/BioGRID) [PMID 25416956]; AP1M1 (IntAct/BioGRID) [PMID 25416956, 32296183]; APP (BioGRID) [PMID 21832049]; AQP1 (IntAct/BioGRID) [PMID 25416956]; AVPI1 (IntAct/BioGRID) [PMID 25416956]; B4GALT7 (IntAct/BioGRID) [PMID 25416956]; BAHD1 (IntAct/BioGRID) [PMID 25416956]; BCL6B (IntAct/BioGRID) [PMID 25416956]; BMP7 (IntAct/BioGRID) [PMID 25416956]; BRME1 (IntAct/BioGRID) [PMID 25416956]; BUD31 (IntAct/BioGRID) [PMID 25416956, 32296183]; BYSL (IntAct/BioGRID) [PMID 25416956]; C8orf33 (IntAct/BioGRID) [PMID 25416956]; CARHSP1 (IntAct/BioGRID) [PMID 25416956]; CATIP (IntAct/BioGRID) [PMID 25416956]; CBX2 (IntAct/BioGRID) [PMID 25416956]; CCDC185 (IntAct/BioGRID) [PMID 25416956]; CCDC26 (BioGRID) [PMID 25416956]; CCNG1 (IntAct/BioGRID) [PMID 25416956]; CDCA7L (IntAct/BioGRID) [PMID 25416956]; CHIC2 (IntAct/BioGRID) [PMID 25416956]; CHRD (IntAct/BioGRID) [PMID 25416956, 32296183].
KRTAP10-7 interacts with CHRNG (IntAct/BioGRID) [PMID 25416956, 25910212, 29892012]; CLK1 (IntAct/BioGRID) [PMID 25416956, 32296183]; CLK4 (IntAct/BioGRID) [PMID 25416956, 32296183]; CNNM3 (IntAct/BioGRID) [PMID 32296183]; COL8A1 (IntAct/BioGRID) [PMID 25416956]; CRCT1 (IntAct/BioGRID) [PMID 25416956, 32296183]; CREB5 (IntAct/BioGRID) [PMID 25416956]; CRY2 (IntAct/BioGRID) [PMID 32296183]; CSNK1G1 (IntAct/BioGRID) [PMID 25416956]; CSNK1G2 (IntAct/BioGRID) [PMID 25416956]; CTNNBIP1 (IntAct/BioGRID) [PMID 25416956]; CTRC (IntAct/BioGRID) [PMID 25416956]; CXCL16 (BioGRID) [PMID 25416956]; CYSRT1 (IntAct/BioGRID) [PMID 32296183]; DAAM2 (BioGRID) [PMID 25416956]; DERL2 (IntAct/BioGRID) [PMID 25416956]; DHX57 (IntAct/BioGRID) [PMID 25416956, 32296183]; DMRT3 (IntAct/BioGRID) [PMID 25416956]; DOCK2 (IntAct/BioGRID) [PMID 32296183]; E2F6 (IntAct/BioGRID) [PMID 25416956]; E4F1 (IntAct/BioGRID) [PMID 25416956]; EHHADH (IntAct/BioGRID) [PMID 25416956]; FADS6 (IntAct/BioGRID) [PMID 32296183]; FAM124B (IntAct/BioGRID) [PMID 25416956]; FAM161A (IntAct/BioGRID) [PMID 25416956].
KRTAP10-7 interacts with FAM27E3 (IntAct/BioGRID) [PMID 25416956]; FAM74A4 (IntAct/BioGRID) [PMID 25416956]; FAM74A6 (IntAct) [PMID 25416956]; FAM76B (IntAct/BioGRID) [PMID 25416956]; FARS2 (IntAct/BioGRID) [PMID 25416956, 32296183]; GABARAPL1 (IntAct/BioGRID) [PMID 25416956]; GABARAPL2 (IntAct/BioGRID) [PMID 25416956, 32296183]; GEM (IntAct/BioGRID) [PMID 25416956, 32296183]; GLIDR (BioGRID) [PMID 25416956]; GLP1R (IntAct/BioGRID) [PMID 25416956]; GNE (IntAct/BioGRID) [PMID 25416956, 32296183]; GOLGA8DP (IntAct) [PMID 25416956]; GOLGA8EP (BioGRID) [PMID 25416956]; GRN (IntAct/BioGRID) [PMID 25416956]; GSTP1 (IntAct/BioGRID) [PMID 25416956, 32296183]; GUCD1 (IntAct/BioGRID) [PMID 25416956]; HBZ (IntAct/BioGRID) [PMID 25416956]; HCK (IntAct/BioGRID) [PMID 32296183]; HHEX (IntAct/BioGRID) [PMID 25416956]; HOXA1 (IntAct/BioGRID) [PMID 32296183]; HOXC8 (IntAct/BioGRID) [PMID 32296183]; HPCAL1 (IntAct/BioGRID) [PMID 25416956]; HSBP1 (IntAct/BioGRID) [PMID 25416956]; HSD3B7 (IntAct/BioGRID) [PMID 25416956]; HTT (IntAct) [PMID 32814053].
KRTAP10-7 interacts with IGSF8 (IntAct/BioGRID) [PMID 25416956, 32296183]; ING5 (IntAct/BioGRID) [PMID 25416956]; INPP5D (IntAct/BioGRID) [PMID 25416956]; IQUB (IntAct/BioGRID) [PMID 25416956]; ITGB4 (IntAct/BioGRID) [PMID 32296183]; ITGB5 (IntAct/BioGRID) [PMID 32296183]; KLHL38 (IntAct/BioGRID) [PMID 25416956, 32296183]; KRT20 (IntAct/BioGRID) [PMID 25416956]; KRT83 (IntAct/BioGRID) [PMID 25416956]; KRTAP10-3 (BioGRID) [PMID 25416956]; KRTAP10-5 (IntAct/BioGRID) [PMID 25416956]; KRTAP10-8 (IntAct/BioGRID) [PMID 25416956, 32296183]; KRTAP10-9 (IntAct/BioGRID) [PMID 25416956, 32296183]; KRTAP12-1 (IntAct/BioGRID) [PMID 25416956, 32296183]; KRTAP12-3 (IntAct/BioGRID) [PMID 32296183]; KRTAP26-1 (IntAct/BioGRID) [PMID 32296183]; KRTAP4-2 (IntAct/BioGRID) [PMID 25416956]; KRTAP4-5 (IntAct/BioGRID) [PMID 32296183]; KRTAP5-11 (IntAct/BioGRID) [PMID 32296183]; KRTAP5-2 (IntAct/BioGRID) [PMID 32296183]; KRTAP5-6 (IntAct/BioGRID) [PMID 25416956, 32296183]; KRTAP5-9 (IntAct/BioGRID) [PMID 25416956]; KRTAP9-2 (IntAct/BioGRID) [PMID 25416956, 32296183]; KRTAP9-3 (IntAct/BioGRID) [PMID 32296183]; KRTAP9-8 (IntAct/BioGRID) [PMID 32296183].
KRTAP10-7 interacts with LCE1A (IntAct/BioGRID) [PMID 32296183]; LCE1B (IntAct/BioGRID) [PMID 25416956, 29892012, 32296183]; LCE1D (IntAct/BioGRID) [PMID 32296183]; LCE1F (IntAct/BioGRID) [PMID 32296183]; LCE2A (IntAct/BioGRID) [PMID 25416956]; LCE2B (IntAct/BioGRID) [PMID 32296183]; LCE2C (IntAct/BioGRID) [PMID 32296183]; LCE3A (IntAct/BioGRID) [PMID 32296183]; LCE3B (IntAct/BioGRID) [PMID 32296183]; LCE3C (IntAct/BioGRID) [PMID 32296183]; LCE3D (IntAct/BioGRID) [PMID 32296183]; LCE3E (IntAct/BioGRID) [PMID 25416956, 32296183]; LCE4A (IntAct/BioGRID) [PMID 25416956, 32296183]; LCE5A (IntAct/BioGRID) [PMID 32296183]; LIMS2 (IntAct/BioGRID) [PMID 25416956]; LINC00242 (IntAct/BioGRID) [PMID 25416956]; LMNA (IntAct/BioGRID) [PMID 25416956]; LMO2 (IntAct/BioGRID) [PMID 25416956]; LRCH4 (IntAct/BioGRID) [PMID 25416956]; MAPKBP1 (IntAct/BioGRID) [PMID 25416956, 32296183]; MCM5 (IntAct/BioGRID) [PMID 25416956]; MCRS1 (IntAct/BioGRID) [PMID 32296183]; MOBP (IntAct/BioGRID) [PMID 25416956, 32296183]; MRGBP (IntAct/BioGRID) [PMID 25416956, 32296183]; MXD3 (IntAct/BioGRID) [PMID 25416956].
KRTAP10-7 interacts with MXI1 (IntAct/BioGRID) [PMID 25416956]; MYPOP (IntAct/BioGRID) [PMID 32296183]; NAA10 (IntAct/BioGRID) [PMID 25416956]; NAXD (IntAct/BioGRID) [PMID 25416956, 32296183]; NECTIN2 (IntAct/BioGRID) [PMID 25416956]; NECTIN3 (IntAct/BioGRID) [PMID 25416956]; NKD1 (IntAct/BioGRID) [PMID 32296183]; NOL12 (IntAct/BioGRID) [PMID 25416956]; NOTCH2NLA (IntAct/BioGRID) [PMID 25416956]; NPBWR2 (IntAct/BioGRID) [PMID 25416956]; NPDC1 (IntAct/BioGRID) [PMID 25416956, 32296183]; NTAQ1 (IntAct/BioGRID) [PMID 25416956]; NUBP2 (IntAct/BioGRID) [PMID 25416956]; NUDCD3 (BioGRID) [PMID 25416956]; NUFIP2 (IntAct/BioGRID) [PMID 25416956, 32296183]; OTX1 (IntAct/BioGRID) [PMID 32296183]; P2RY6 (IntAct/BioGRID) [PMID 25416956]; PCED1A (IntAct/BioGRID) [PMID 25416956]; PCSK5 (IntAct/BioGRID) [PMID 25416956]; PDE9A (IntAct/BioGRID) [PMID 32296183]; PDIA5 (IntAct/BioGRID) [PMID 25416956]; PDLIM5 (IntAct/BioGRID) [PMID 25416956]; PFKL (IntAct/BioGRID) [PMID 25416956]; PGAP6 (IntAct/BioGRID) [PMID 25416956]; PHLDA1 (BioGRID) [PMID 32296183].
KRTAP10-7 interacts with PIN1 (IntAct/BioGRID) [PMID 25416956, 32296183]; POLL (IntAct/BioGRID) [PMID 25416956]; POM121L8P (BioGRID) [PMID 25416956]; PPARD (IntAct/BioGRID) [PMID 25416956]; PRKAB2 (IntAct/BioGRID) [PMID 25416956, 32296183]; PRM2 (IntAct/BioGRID) [PMID 25416956, 32296183]; PRR13 (IntAct/BioGRID) [PMID 25416956]; PRR35 (IntAct/BioGRID) [PMID 32296183]; PTGDS (IntAct/BioGRID) [PMID 25416956]; PTGER3 (IntAct/BioGRID) [PMID 25416956]; PTPMT1 (IntAct/BioGRID) [PMID 25416956, 32296183]; PVR (IntAct/BioGRID) [PMID 25416956]; R3HDM2 (IntAct/BioGRID) [PMID 32296183]; RNF175 (IntAct/BioGRID) [PMID 25416956]; RPF1 (IntAct/BioGRID) [PMID 25416956, 29892012]; RPL11 (IntAct/BioGRID) [PMID 25416956]; RPL36AL (IntAct/BioGRID) [PMID 25416956]; RPS28 (IntAct/BioGRID) [PMID 25416956]; RPUSD3 (IntAct/BioGRID) [PMID 25416956]; RSPO2 (IntAct/BioGRID) [PMID 25416956, 32296183]; RTN4RL1 (IntAct/BioGRID) [PMID 25416956]; RWDD2B (IntAct/BioGRID) [PMID 25416956]; SCNM1 (IntAct/BioGRID) [PMID 25416956]; SDCBP (IntAct/BioGRID) [PMID 25416956]; SHFL (IntAct/BioGRID) [PMID 25416956, 32296183].
KRTAP10-7 interacts with SLC23A1 (IntAct/BioGRID) [PMID 25416956]; SLC25A48 (IntAct/BioGRID) [PMID 25416956]; SLC6A20 (IntAct/BioGRID) [PMID 25416956]; SMCO4 (IntAct/BioGRID) [PMID 25416956]; SMCP (IntAct/BioGRID) [PMID 25416956, 32296183]; SPACA9 (IntAct/BioGRID) [PMID 25416956]; SPATA24 (IntAct/BioGRID) [PMID 32296183]; SPATA3 (BioGRID) [PMID 25416956]; SPATA8 (IntAct/BioGRID) [PMID 25416956]; SPG7 (IntAct/BioGRID) [PMID 25416956]; SPRED1 (IntAct) [PMID 32814053]; SPRY1 (IntAct/BioGRID) [PMID 25416956, 32296183]; SSX2IP (IntAct/BioGRID) [PMID 25416956]; STAT3 (IntAct/BioGRID) [PMID 25814554]; STK16 (IntAct/BioGRID) [PMID 25416956]; SUV39H1 (IntAct/BioGRID) [PMID 25416956, 32296183]; TAPBPL (BioGRID) [PMID 25416956]; TCEA2 (IntAct/BioGRID) [PMID 25416956]; TCEANC (IntAct/BioGRID) [PMID 25416956]; TEDC2 (IntAct/BioGRID) [PMID 25416956]; TFAP2D (IntAct/BioGRID) [PMID 32296183]; THAP1 (IntAct/BioGRID) [PMID 25416956]; THAP6 (IntAct/BioGRID) [PMID 25416956]; TLE5 (IntAct/BioGRID) [PMID 25416956, 32296183]; TMA16 (IntAct/BioGRID) [PMID 25416956].
KRTAP10-7 interacts with TNP2 (IntAct/BioGRID) [PMID 25416956]; TNS2 (IntAct/BioGRID) [PMID 25416956]; TOR1A (IntAct/BioGRID) [PMID 25416956, 25910212]; TREX1 (IntAct/BioGRID) [PMID 25416956, 25910212]; TRIM42 (IntAct/BioGRID) [PMID 25416956]; TTPA (IntAct/BioGRID) [PMID 32296183]; TUBA8 (BioGRID) [PMID 25416956]; TULP3 (IntAct/BioGRID) [PMID 25416956]; TXNDC5 (BioGRID) [PMID 25416956]; TYRO3 (IntAct/BioGRID) [PMID 25416956]; UCP2 (IntAct/BioGRID) [PMID 25416956]; UXT (IntAct/BioGRID) [PMID 25416956]; VASN (IntAct/BioGRID) [PMID 32296183]; VGLL3 (IntAct/BioGRID) [PMID 32296183]; VTI1B (IntAct/BioGRID) [PMID 25416956]; WNT11 (IntAct/BioGRID) [PMID 25416956]; WT1 (IntAct/BioGRID) [PMID 27229929, 32296183]; ZBTB24 (IntAct/BioGRID) [PMID 25416956]; ZBTB38 (IntAct/BioGRID) [PMID 25416956]; ZBTB48 (IntAct/BioGRID) [PMID 32296183]; ZBTB9 (IntAct/BioGRID) [PMID 25416956, 32296183]; ZFP41 (IntAct/BioGRID) [PMID 32296183]; ZFYVE26 (IntAct/BioGRID) [PMID 25416956, 32296183]; ZIM2 (IntAct/BioGRID) [PMID 32296183]; ZNF101 (IntAct/BioGRID) [PMID 25416956, 32296183].
KRTAP10-7 interacts with ZNF124 (IntAct/BioGRID) [PMID 25416956]; ZNF133 (IntAct/BioGRID) [PMID 25416956]; ZNF138 (IntAct/BioGRID) [PMID 32296183]; ZNF155 (IntAct/BioGRID) [PMID 25416956]; ZNF165 (IntAct/BioGRID) [PMID 25416956]; ZNF169 (IntAct/BioGRID) [PMID 25416956]; ZNF175 (IntAct/BioGRID) [PMID 25416956]; ZNF180 (IntAct/BioGRID) [PMID 25416956]; ZNF2 (IntAct/BioGRID) [PMID 25416956]; ZNF20 (IntAct/BioGRID) [PMID 25416956]; ZNF223 (IntAct/BioGRID) [PMID 25416956, 31515488]; ZNF250 (IntAct/BioGRID) [PMID 25416956]; ZNF256 (IntAct/BioGRID) [PMID 32296183]; ZNF26 (IntAct/BioGRID) [PMID 25416956]; ZNF260 (IntAct/BioGRID) [PMID 32296183]; ZNF264 (IntAct/BioGRID) [PMID 32296183]; ZNF266 (IntAct/BioGRID) [PMID 25416956]; ZNF32 (IntAct/BioGRID) [PMID 25416956]; ZNF320 (IntAct/BioGRID) [PMID 25416956]; ZNF329 (IntAct/BioGRID) [PMID 25416956]; ZNF337 (IntAct/BioGRID) [PMID 25416956]; ZNF408 (IntAct/BioGRID) [PMID 32296183]; ZNF41 (IntAct/BioGRID) [PMID 25416956]; ZNF414 (IntAct/BioGRID) [PMID 32296183]; ZNF417 (IntAct/BioGRID) [PMID 25416956, 32296183].
KRTAP10-7 interacts with ZNF418 (IntAct/BioGRID) [PMID 25416956]; ZNF419 (IntAct/BioGRID) [PMID 25416956]; ZNF420 (IntAct/BioGRID) [PMID 32296183]; ZNF425 (IntAct/BioGRID) [PMID 25416956]; ZNF433 (IntAct/BioGRID) [PMID 25416956]; ZNF439 (IntAct/BioGRID) [PMID 25416956]; ZNF440 (IntAct/BioGRID) [PMID 32296183]; ZNF444 (IntAct/BioGRID) [PMID 32296183]; ZNF490 (IntAct/BioGRID) [PMID 25416956, 32296183]; ZNF491 (IntAct/BioGRID) [PMID 32296183]; ZNF524 (IntAct/BioGRID) [PMID 32296183]; ZNF543 (IntAct/BioGRID) [PMID 25416956]; ZNF555 (IntAct/BioGRID) [PMID 25416956]; ZNF564 (IntAct/BioGRID) [PMID 25416956, 32296183]; ZNF572 (IntAct/BioGRID) [PMID 25416956]; ZNF575 (IntAct/BioGRID) [PMID 32296183]; ZNF578 (IntAct/BioGRID) [PMID 25416956, 32296183]; ZNF580 (IntAct/BioGRID) [PMID 32296183]; ZNF581 (IntAct/BioGRID) [PMID 25416956, 32296183]; ZNF587 (IntAct/BioGRID) [PMID 25416956, 32296183]; ZNF625 (IntAct/BioGRID) [PMID 25416956]; ZNF667 (IntAct/BioGRID) [PMID 32296183]; ZNF670 (IntAct/BioGRID) [PMID 25416956]; ZNF696 (IntAct/BioGRID) [PMID 32296183]; ZNF697 (BioGRID) [PMID 25416956].
KRTAP10-7 interacts with ZNF707 (IntAct/BioGRID) [PMID 25416956]; ZNF764 (IntAct/BioGRID) [PMID 32296183]; ZNF774 (IntAct/BioGRID) [PMID 32296183]; ZNF778 (IntAct/BioGRID) [PMID 25416956]; ZNF786 (IntAct/BioGRID) [PMID 32296183]; ZNF792 (IntAct/BioGRID) [PMID 25416956]; ZNF837 (IntAct/BioGRID) [PMID 32296183]; ZNF844 (IntAct/BioGRID) [PMID 32296183]; ZNF846 (IntAct/BioGRID) [PMID 25416956]; ZNHIT1 (IntAct/BioGRID) [PMID 25416956]; ZSCAN10 (IntAct/BioGRID) [PMID 32296183]; ZSCAN21 (IntAct/BioGRID) [PMID 32296183]; ZSCAN26 (IntAct/BioGRID) [PMID 25416956, 32296183].